# histiocytoma

Organism: Rattus norvegicus
Source: Rat Genome Database disease ontology annotations
Evidence codes: IDA direct assay

A neoplasm containing HISTIOCYTES. Important forms include BENIGN FIBROUS HISTIOCYTOMA; and MALIGNANT FIBROUS HISTIOCYTOMA.

Genes annotated directly (1):
- Klrk1 (killer cell lectin like receptor K1): treatment, IDA PMID:15048723

Further genes annotated to more specific terms (6):
- Mtap (methylthioadenosine phosphorylase)
- Creb1 (cAMP responsive element binding protein 1)
- Mmp21 (matrix metallopeptidase 21)
- Recql4 (RecQ like helicase 4)
- Mfhas1 (multifunctional ROCO family signaling regulator 1)
- Ppargc1a (PPARG coactivator 1 alpha)

Identifier: DOID:4231
Synonyms: histiocytomas
Parent terms: is a connective tissue benign neoplasm; is a Fibrous Tissue Neoplasms
Child terms with annotated genes: malignant fibrous histiocytoma (4); fibrous histiocytoma (3)
